GO term: organic hydroxy compound transport
Species: Gallus gallus
Database: Gene Ontology annotations
Description: The directed movement of an organic hydroxy compound (organic alcohol) into, out of or within a cell, or between cells, by means of some agent such as a transporter or pore. An organic hydroxy compound is an organic compound having at least one hydroxy group attached to a carbon atom.
Identifier: GO:0015850
Synonyms: organic alcohol transport
Parent terms: is a transport
Child terms with annotated genes: serotonin secretion (2); bile acid and bile salt transport (10); lactate transport (5); polyol transmembrane transport (7); myo-inositol transport (3); sterol transport (43); pyridoxine transport (1); ethanolamine transport (3); retinol transport (3); aldosterone secretion (1); corticosterone secretion (1); estradiol secretion (1); catecholamine secretion (1); serotonin uptake (8); catecholamine uptake (5); doxorubicin transport (1)
Aspect: biological process
Evidence codes: IEA electronic annotation

Genes annotated directly (3):
- SLC18A2 (solute carrier family 18 member A2): involved in, IEA
- A0A8V0Z2H4: involved in, IEA
- SLC22A3 (solute carrier family 22 member 3): involved in, IEA

Further genes annotated to more specific terms (89):
- A0A8V0ZSH6
- ABCA1 (ATP binding cassette subfamily A member 1)
- ABCA5 (ATP binding cassette subfamily A member 5)
- ABCA7 (ATP binding cassette subfamily A member 7)
- ABCB11 (ATP binding cassette subfamily B member 11)
- ABCG1 (ATP binding cassette subfamily G member 1)
- ABCG4 (ATP binding cassette subfamily G member 4)
- ABCG5 (ATP binding cassette subfamily G member 5)
- ABCG8 (ATP binding cassette subfamily G member 8)
- APOA1 (apolipoprotein AI)
- APOA4 (apolipoprotein A4)
- APOA5 (apolipoprotein A5)
- APOB (apolipoprotein B)
- AQP1 (aquaporin 1)
- AQP10 (aquaporin 10)
- AQP11 (aquaporin 11)
- AQP2 (aquaporin 2)
- AQP3 (aquaporin 3)
- AQP7 (aquaporin 7)
- ARV1 (ARV1 homolog, fatty acid homeostasis modulator)
- ATP8B1 (ATPase phospholipid transporting 8B1)
- CD36 (CD36 molecule)
- CETP (cholesteryl ester transfer protein)
- FLVCR2 (feline leukemia virus subgroup C cellular receptor family member 2)
- FSHB (follicle stimulating hormone beta subunit)
- GRAMD1B (GRAM domain containing 1B)
- GRAMD1C (GRAM domain containing 1C)
- KCNQ1 (potassium voltage-gated channel subfamily Q member 1)
- LCAT (lecithin-cholesterol acyltransferase)
- LDLRAP1 (low density lipoprotein receptor adaptor protein 1)
- LIPG (lipase G, endothelial type)
- LOC112532644 (steroidogenic acute regulatory protein, mitochondrial-like)
- LOC112533511 (sodium-dependent serotonin transporter-like)
- MAPK15 (mitogen-activated protein kinase 15)
- NPC1 (NPC intracellular cholesterol transporter 1)
- NPC2 (NPC intracellular cholesterol transporter 2)
- OSBP (oxysterol binding protein)
- OSBPL2 (oxysterol binding protein like 2)
- PARK7 (Parkinsonism associated deglycase)
- PIP4K2A (phosphatidylinositol-5-phosphate 4-kinase type 2 alpha)
- PLTP (phospholipid transfer protein)
- RAB7A (RAB7A, member RAS oncogene family)
- RALBP1 (ralA binding protein 1)
- RBP4 (retinol binding protein 4)
- RBP4L (retinol binding protein 4 like)
- RELCH (RAB11 binding and LisH domain, coiled-coil and HEAT repeat containing)
- RILP (Rab interacting lysosomal protein)
- SCARB1 (scavenger receptor class B member 1)
- SCP2 (sterol carrier protein 2)
- SERAC1 (serine active site containing 1)
- SLC10A1 (solute carrier family 10 member 1)
- SLC10A2 (solute carrier family 10 member 2)
- SLC10A4 (solute carrier family 10 member 4)
- SLC16A3 (solute carrier family 16 member 3)
- SLC16A7 (solute carrier family 16 member 7)
- SLC18A3 (solute carrier family 18 member A3)
- SLC18B1 (solute carrier family 18 member B1)
- SLC19A2 (solute carrier family 19 member 2)
- SLC29A4 (solute carrier family 29 member 4)
- SLC2A13 (solute carrier family 2 member 13)
- SLC44A1 (solute carrier family 44 (choline transporter), member 1)
- SLC51A (solute carrier family 51 subunit alpha)
- SLC5A11 (solute carrier family 5 member 11)
- SLC5A12 (solute carrier family 5 member 12)
- SLC5A3 (solute carrier family 5 member 3)
- SLC5A8 (solute carrier family 5 member 8)
- SLC6A2 (solute carrier family 6 member 2)
- SLC6A4 (solute carrier family 6 member 4)
- SLCO1A2 (solute carrier organic anion transporter family member 1A2)
- SLCO1B1 (solute carrier organic anion transporter family member 1B1)
- SLCO1B3 (solute carrier organic anion transporter family member 1B3)
- SLCO1C1 (solute carrier organic anion transporter family member 1C1)
- STAR (steroidogenic acute regulatory protein)
- STARD3 (StAR related lipid transfer domain containing 3)
- STARD3NL (STARD3 N-terminal like)
- STARD4 (StAR related lipid transfer domain containing 4)
- STARD5 (StAR related lipid transfer domain containing 5)
- STRA6 (stimulated by retinoic acid 6)
- SYK (spleen associated tyrosine kinase)
- TATDN3 (TatD DNase domain containing 3)
- TMEM245 (transmembrane protein 245)
- TPCN2 (two pore segment channel 2)
- TSKU (tsukushi, small leucine rich proteoglycan)
- VAPB (VAMP associated protein B and C)
- VIP (vasoactive intestinal peptide)
- VPS4A (vacuolar protein sorting 4 homolog A)
- VPS53 (VPS53 subunit of GARP complex)
- VPS54 (VPS54 subunit of GARP complex)
- WNK4 (WNK lysine deficient protein kinase 4)
